Organism: Mus musculus
Source: MSigDB 2026.2.Mm, Mammalian Phenotype Ontology

Members (105):
- Mir22 (microRNA 22)
- Nr1h4 (nuclear receptor subfamily 1, group H, member 4)
- Wdr13 (WD repeat domain 13)
- G0s2 (G0/G1 switch gene 2)
- Cyp4x1 (cytochrome P450, family 4, subfamily x, polypeptide 1)
- Ehd2 (EH-domain containing 2)
- Ccny (cyclin Y)
- Snap25 (synaptosomal-associated protein 25)
- Abhd6 (abhydrolase domain containing 6)
- Foxo6 (forkhead box O6)
- Mpzl3 (myelin protein zero-like 3)
- Ccdc3 (coiled-coil domain containing 3)
- Ppargc1b (peroxisome proliferative activated receptor, gamma, coactivator 1 beta)
- Pon3 (paraoxonase 3)
- Lep (leptin)
- Apol6 (apolipoprotein L 6)
- Prkag2 (protein kinase, AMP-activated, gamma 2 non-catalytic subunit)
- Hdc (histidine decarboxylase)
- Lepr (leptin receptor)
- Foxa3 (forkhead box A3)
- Fcor (Foxo1 corepressor)
- Enpp1 (ectonucleotide pyrophosphatase/phosphodiesterase 1)
- Epg5 (ectopic P-granules 5 autophagy tethering factor)
- Saa3 (serum amyloid A 3)
- Coprs (coordinator of PRMT5, differentiation stimulator)
- Maf1 (MAF1 homolog, negative regulator of RNA polymerase III)
- Mc3r (melanocortin 3 receptor)
- Zfp516 (zinc finger protein 516)
- Opn3 (opsin 3)
- Lipa (lipase A, lysosomal acid type)
- Akr1b7 (aldo-keto reductase family 1, member B7)
- Bscl2 (BSCL2 lipid droplet biogenesis associated, seipin)
- Sik2 (salt inducible kinase 2)
- Cmklr2 (chemerin chemokine-like receptor 2)
- Or12d17 (olfactory receptor family 12 subfamily D member 17)
- Pik3r1 (phosphoinositide-3-kinase regulatory subunit 1)
- Plaat3 (phospholipase A and acyltransferase 3)
- Lgals12 (lectin, galactose binding, soluble 12)
- Esrra (estrogen related receptor, alpha)
- Nr2c2 (nuclear receptor subfamily 2, group C, member 2)
- Fgl1 (fibrinogen-like protein 1)
- Ces1d (carboxylesterase 1D)
- Adgra1 (adhesion G protein-coupled receptor A1)
- Fmo5 (flavin containing monooxygenase 5)
- Creb3 (cAMP responsive element binding protein 3)
- Agtr2 (angiotensin II receptor, type 2)
- Fam13a (family with sequence similarity 13, member A)
- Selenov (selenoprotein V)
- Pnliprp1 (pancreatic lipase related protein 1)
- Clstn3 (calsyntenin 3)
- Tlr2 (toll-like receptor 2)
- Lncenc1 (long non-coding RNA, embryonic stem cells expressed 1)
- Zbtb22 (zinc finger and BTB domain containing 22)
- Pck1 (phosphoenolpyruvate carboxykinase 1, cytosolic)
- Pik3c2a (phosphatidylinositol-4-phosphate 3-kinase catalytic subunit type 2 alpha)
- Sertad2 (SERTA domain containing 2)
- Samd4 (sterile alpha motif domain containing 4)
- Adcy3 (adenylate cyclase 3)
- Tbc1d4 (TBC1 domain family, member 4)
- Oma1 (OMA1 zinc metallopeptidase)
- C2cd5 (C2 calcium-dependent domain containing 5)
- Fgf21 (fibroblast growth factor 21)
- Bmal1 (basic helix-loop-helix ARNT like 1)
- Ccdc92 (coiled-coil domain containing 92)
- Tgfb1 (transforming growth factor, beta 1)
- Pparg (peroxisome proliferator activated receptor gamma)
- Ncor2 (nuclear receptor co-repressor 2)
- Ppa1 (pyrophosphatase (inorganic) 1)
- Aida (axin interactor, dorsalization associated)
- Mrap2 (melanocortin 2 receptor accessory protein 2)
- Abhd15 (abhydrolase domain containing 15)
- Arrdc3 (arrestin domain containing 3)
- Ffar4 (free fatty acid receptor 4)
- Ces1g (carboxylesterase 1G)
- Sra1 (steroid receptor RNA activator 1)
- Plscr3 (phospholipid scramblase 3)
- Serpina3c (serine (or cysteine) peptidase inhibitor, clade A, member 3C)
- Lnpep (leucyl/cystinyl aminopeptidase)
- Arv1 (ARV1 homolog, fatty acid homeostasis modulator)
- Prdx3 (peroxiredoxin 3)
- Phf2 (PHD finger protein 2)
- Crtc3 (CREB regulated transcription coactivator 3)
- Mir378a (microRNA 378a)
- Npr3 (natriuretic peptide receptor 3)
- Rapgef3 (Rap guanine nucleotide exchange factor (GEF) 3)
- Alkal2 (ALK and LTK ligand 2)
- Sprtn (SprT-like N-terminal domain)
- Ncor1 (nuclear receptor co-repressor 1)
- Plin1 (perilipin 1)
- Esr1 (estrogen receptor 1 (alpha))
- Ncoa3 (nuclear receptor coactivator 3)
- Agpat2 (1-acylglycerol-3-phosphate O-acyltransferase 2)
- Fto (FTO alpha-ketoglutarate dependent dioxygenase)
- Apmap (adipocyte plasma membrane associated protein)
- Eprs1 (glutamyl-prolyl-tRNA synthetase 1)
- Hif1an (hypoxia-inducible factor 1, alpha subunit inhibitor)
- Cnot3 (CCR4-NOT transcription complex, subunit 3)
- Lyplal1 (lysophospholipase-like 1)
- Nos3 (nitric oxide synthase 3, endothelial cell)
- Cidea (cell death-inducing DNA fragmentation factor, alpha subunit-like effector A)
- Rbl1 (RB transcriptional corepressor like 1)
- Mfsd2a (MFSD2 lysolipid transporter A, lysophospholipid)
- Trib1 (tribbles pseudokinase 1)
- Asap1 (ArfGAP with SH3 domain, ankyrin repeat and PH domain1)
- Eepd1 (endonuclease/exonuclease/phosphatase family domain containing 1)

Gene list: MP_ABNORMAL_WHITE_FAT_CELL_SIZE
anomaly in the size of fat cells with light coloration and few mitochondria
Exact source: MP:0009132
